GO term: positive regulation of pigment cell differentiation
Species: Gallus gallus
Database: Gene Ontology annotations
Description: Any process that activates or increases the frequency, rate or extent of pigment cell differentiation.
Identifier: GO:0050942
Synonyms: up regulation of pigment cell differentiation; up-regulation of pigment cell differentiation; upregulation of pigment cell differentiation
Parent terms: is a positive regulation of cell differentiation; is a positive regulation of developmental pigmentation; is a regulation of pigment cell differentiation
Regulates: positively regulates pigment cell differentiation
Aspect: biological process
Evidence codes: IEA electronic annotation

Genes annotated directly (2):
- BLOC1S6 (biogenesis of lysosomal organelles complex 1 subunit 6): involved in, IEA
- BLOC1S5 (biogenesis of lysosomal organelles complex 1 subunit 5): involved in, IEA
